Transcription factor: Gfi1b (growth factor independent 1B)
Species: Mus musculus
Database: TransmiR v3, ChIP-seq

Level 1: binding at a predicted promoter (23):
- mmu-mir-185
- mmu-mir-6935
- mmu-mir-8112
- mmu-mir-7031
- mmu-mir-874
- mmu-mir-101c
- mmu-mir-7006
- mmu-mir-6913
- mmu-mir-7027
- mmu-mir-335
- mmu-mir-7030
- mmu-mir-6912
- mmu-mir-1983
- mmu-mir-6391
- mmu-mir-8115
- mmu-mir-5126
- mmu-mir-7657
- mmu-mir-504
- mmu-mir-6236
- mmu-mir-6999
- mmu-mir-7b
- mmu-mir-151
- mmu-mir-6994

Level 2: binding at a promoter supported by high-throughput data (16):
mmu-mir-107 mmu-mir-126a mmu-mir-3473e mmu-mir-3473g mmu-mir-5046 mmu-mir-6928 mmu-mir-6929 mmu-mir-6984 mmu-mir-6997 mmu-mir-7013 mmu-mir-7021 mmu-mir-7037 mmu-mir-704 mmu-mir-7049 mmu-mir-7061 mmu-mir-872
